Cricetulus griseus: curated Gene Ontology annotations (part 2 of 5)
Source: UniProt-GOA
Evidence codes: EXP inferred from experiment; IDA direct assay; IGI genetic interaction; IMP mutant phenotype; IPI physical interaction; ISS sequence or structural similarity; NAS non-traceable author statement; TAS traceable author statement

mitochondrial matrix (cellular component, GO:0005759)
- RAD51: located in, ISS
- PGK1: located in, ISS
- TP53: located in, ISS
- HSPD1: located in, ISS
- HSPA9: located in, ISS
- DLD (Dihydrolipoyl dehydrogenase, mitochondrial): located in, ISS

mitochondrial outer membrane (cellular component, GO:0005741)
- BCL2: is active in, ISS

mitochondrion (cellular component, GO:0005739)
- MBTPS1: located in, ISS
- RAD51C: located in, ISS
- HSPA5: located in, ISS
- PRKACA: located in, ISS
- XRCC1: NOT located in, IDA PMID:11024166
- PGS1: located in, IMP PMID:9880566; located in, IDA PMID:11171073
- GLUL: located in, ISS
- TP53: located in, ISS
- PLA2G6: located in, ISS
- SLC25A32: located in, IDA PMID:21768094
- HSP90AA1: located in, ISS
- HSPA9: located in, EXP PMID:9260887; located in, ISS
- DLD: located in, ISS
- Pisd: located in, ISS

mitotic spindle (cellular component, GO:0072686)
- MAD1L1: located in, ISS

mitotic spindle pole (cellular component, GO:0097431)
- MAD1L1: colocalizes with, ISS

neuronal cell body (cellular component, GO:0043025)
- Cript: located in, ISS

nuclear chromosome (cellular component, GO:0000228)
- TOP1 (DNA topoisomerase 1): colocalizes with, ISS
- RAD51: located in, ISS

nuclear envelope (cellular component, GO:0005635)
- FXR1: located in, ISS; is active in, ISS
- MAD1L1: located in, ISS; colocalizes with, ISS
- NPC1: located in, ISS
- Q6E6J8: located in, ISS

nuclear matrix (cellular component, GO:0016363)
- VIM: located in, ISS

nuclear origin of replication recognition complex (cellular component, GO:0005664)
- ORC1 (Origin recognition complex subunit 1): part of, ISS
- ORC4 (Origin recognition complex subunit 4): part of, ISS

nuclear pore nuclear basket (cellular component, GO:0044615)
- MAD1L1: part of, ISS (exists during interphase)

nuclear replication fork (cellular component, GO:0043596)
- PARP1: is active in, ISS

nuclear speck (cellular component, GO:0016607)
- SMU1: located in, IDA PMID:21519198

nucleolus (cellular component, GO:0005730)
- TOP1: located in, ISS
- TP53: located in, ISS
- EEF1A1: located in, ISS
- TOP2A: located in, ISS

nucleoplasm (cellular component, GO:0005654)
- TOP1: located in, ISS
- SRRT: located in, ISS
- TOP2A: located in, ISS
- DDIT3 (DNA damage-inducible transcript 3 protein): located in, TAS

nucleotide-excision repair complex (cellular component, GO:0000109)
- ERCC1: part of, ISS

nucleotide-excision repair factor 1 complex (cellular component, GO:0000110)
- ERCC4: part of, ISS

nucleus (cellular component, GO:0005634)
- Q60443: located in, EXP PMID:7744954
- EGR2: located in, ISS
- SREBF2: located in, ISS
- TOP1: located in, ISS
- RAD51: located in, ISS
- HSPA8: located in, ISS
- Tfe3: located in, ISS
- CIRBP: located in, ISS
- PCNA: located in, ISS
- ERCC2: located in, ISS
- LIG4: located in, ISS
- HMGA1 (High mobility group protein HMG-I/HMG-Y): located in, ISS
- RAD51C: located in, ISS
- Nrf1 (Nuclear respiratory factor 1 NLS/DNA-binding dimerisation domain-containing protein): located in, ISS
- KARS1: located in, ISS
- PRKACA: located in, ISS
- ORC4: located in, ISS
- MAD1L1: located in, ISS
- CCNB1: located in, ISS
- SMU1: located in, EXP PMID:21519198
- GAPDH: located in, ISS
- MT2: located in, ISS
- TERF1 (Telomeric repeat-binding factor 1): located in, ISS
- PRKACB: located in, ISS
- TSN: located in, ISS
- XRCC4: located in, ISS; is active in, ISS
- EEF2: located in, ISS
- Actr6 (Actin-related protein 6): located in, ISS
- XRCC1: located in, ISS; located in, IDA PMID:11024166
- POLR2A: located in, EXP PMID:11674999; located in, ISS
- TAF7: located in, ISS
- ERCC4: located in, ISS
- HDAC5: located in, ISS
- EEF1E1: located in, ISS
- TP53: located in, ISS
- ACTB: located in, ISS
- MAP2K1: located in, ISS
- A5A422: located in, ISS
- PARP1: located in, ISS
- DPH1: located in, ISS
- EEF1A1: located in, ISS; NOT located in, IDA PMID:12426392
- PPIA: located in, ISS
- HMGB1: located in, ISS
- TALDO1: located in, ISS
- TOP2A: located in, ISS
- DDIT3: located in, ISS
- KIF2C: located in, EXP PMID:7822426
- MT1: located in, ISS
- HSP90AA1: located in, ISS
- CYREN: located in, ISS
- PPARG: located in, ISS
- DPH3: located in, ISS
- CENPB (Major centromere autoantigen B): located in, ISS
- SARS1: located in, ISS
- POLR2F: located in, ISS
- CTPS1: located in, ISS; is active in, ISS
- SREBF1: located in, ISS
- PCYT1A: located in, IDA PMID:8185307
- NOTCH1: located in, ISS
- AIMP1: located in, ISS
- PEX19: located in, ISS
- IMPDH2: located in, ISS
- DLD: located in, ISS
- STIP1: located in, ISS
- Apex1 (DNA repair nuclease/redox regulator APEX1): located in, ISS
- ADK: located in, ISS

oxoglutarate dehydrogenase complex (cellular component, GO:0045252)
- DLD: part of, ISS

pericentric heterochromatin (cellular component, GO:0005721)
- Q6E6J8: located in, ISS

perinuclear region of cytoplasm (cellular component, GO:0048471)
- Aanat (Serotonin N-acetyltransferase): located in, ISS
- RAD51: located in, ISS
- RAD51C: located in, ISS
- HSPA5: located in, IDA PMID:12665508
- PRKACA: located in, ISS
- DICER1: located in, ISS
- NPC1: located in, ISS
- Apex1: located in, ISS

peroxisomal matrix (cellular component, GO:0005782)
- PEX5: located in, EXP PMID:16428307; located in, EXP PMID:16314507; is active in, ISS
- PEX7: is active in, IDA PMID:11756410; is active in, IDA PMID:10767286
- DAO: located in, ISS

peroxisomal membrane (cellular component, GO:0005778)
- Q9QYL1 (Peroxisomal membrane protein PEX13): located in, ISS
- PEX2 (Peroxisome biogenesis factor 2): located in, ISS
- Pex26 (Peroxisome assembly protein 26): located in, ISS; is active in, ISS
- PEX1 (Peroxisomal ATPase PEX1): located in, ISS; is active in, ISS
- PEX6 (Peroxisomal ATPase PEX6): located in, ISS; is active in, ISS
- HMGCR: located in, ISS
- PEX19: located in, ISS

peroxisome (cellular component, GO:0005777)
- DAO: located in, ISS
- PEX5: located in, ISS

photoreceptor disc membrane (cellular component, GO:0097381)
- RHO: located in, ISS

photoreceptor inner segment membrane (cellular component, GO:0060342)
- RHO: located in, ISS

photoreceptor outer segment (cellular component, GO:0001750)
- GNA11: located in, ISS (part of retina)
- GNAQ: located in, ISS (part of retina)

photoreceptor outer segment membrane (cellular component, GO:0042622)
- RHO: located in, ISS

plasma membrane (cellular component, GO:0005886)
- ATP7A (Copper-transporting ATPase 1): located in, ISS
- PRNP: located in, ISS
- XPR1 (Solute carrier family 53 member 1): located in, ISS
- HSPA8: located in, ISS
- SLC20A2: located in, ISS
- EPRS1: located in, ISS
- LAMP2: located in, EXP PMID:8867788
- ABCB4: located in, ISS
- GJC1 (Gap junction gamma-1 protein): located in, ISS
- LAMP1: located in, ISS
- KARS1: located in, ISS
- PRKACA: located in, ISS
- Bst2: located in, EXP PMID:17251550; located in, ISS
- CDH2: located in, ISS
- GNAI3: located in, ISS
- TLR4: located in, ISS
- PRKACB: located in, ISS
- GNAS (Guanine nucleotide-binding protein G(s) subunit alpha): located in, ISS
- SCARB1 (Scavenger receptor class B member 1): located in, ISS
- CD44: located in, ISS
- GLUL: located in, ISS
- FCGR3A (Low affinity immunoglobulin gamma Fc region receptor III-A): located in, ISS
- LDLR: located in, ISS
- LY96: located in, ISS
- Washc2: located in, ISS
- P4HB: located in, ISS
- Rpsa: located in, ISS
- ACTB: located in, ISS
- PLA2G6: located in, ISS
- NPC1: located in, ISS
- EEF1A1: located in, ISS
- BSG: located in, ISS
- HMGB1: located in, ISS
- RHO: located in, ISS
- HTR2A: located in, ISS
- HSP90AA1: located in, ISS
- HTR1B (5-hydroxytryptamine receptor 1B): located in, ISS
- SLC9A1: located in, ISS
- Dpep1: located in, ISS
- NOTCH1: located in, ISS
- TEX101: located in, ISS
- VIM: located in, ISS
- TFRC: located in, ISS
- ABCB1: located in, ISS

podosome (cellular component, GO:0002102)
- PLEC: located in, ISS

postsynapse (cellular component, GO:0098794)
- FXR1: located in, ISS

postsynaptic Golgi apparatus (cellular component, GO:0150051)
- GLG1: located in, ISS

postsynaptic density (cellular component, GO:0014069)
- Cript: located in, ISS

presynapse (cellular component, GO:0098793)
- HTR2A: located in, ISS

presynaptic active zone (cellular component, GO:0048786)
- DAO: located in, ISS

protein-containing complex (cellular component, GO:0032991)
- Psap (Prosaposin): part of, IDA PMID:20498017
- ACTB: part of, ISS
- Ppib (Peptidyl-prolyl cis-trans isomerase): part of, ISS
- HSPD1: part of, ISS

proton-transporting ATP synthase complex (cellular component, GO:0045259)
- MT-ATP8 (ATP synthase F(0) complex subunit 8): part of, ISS
- MT-ATP6 (ATP synthase F(0) complex subunit a): part of, ISS

pyruvate dehydrogenase complex (cellular component, GO:0045254)
- DLD: part of, ISS

recycling endosome (cellular component, GO:0055037)
- TEX101: located in, IDA PMID:23269685
- TFRC: located in, IDA PMID:23269685

replication fork (cellular component, GO:0005657)
- RAD51C: located in, ISS

respiratory chain complex I (cellular component, GO:0045271)
- NDUFB11: part of, ISS
- NDUFA1: part of, ISS

respiratory chain complex II (succinate dehydrogenase) (cellular component, GO:0045273)
- SDHC: part of, ISS

ribonucleoprotein complex (cellular component, GO:1990904)
- HSPA8: part of, ISS
- TOP2A: part of, ISS

ripoptosome (cellular component, GO:0097342)
- B2CMK5 (Caspase-8): part of, ISS
- Fadd (FAS-associated death domain protein): part of, ISS

ruffle (cellular component, GO:0001726)
- LAYN: located in, IDA PMID:9786953

sarcoplasmic reticulum lumen (cellular component, GO:0033018)
- CALR: located in, ISS

senescence-associated heterochromatin focus (cellular component, GO:0035985)
- HMGA1: located in, ISS

serine palmitoyltransferase complex (cellular component, GO:0017059)
- SPTLC1 (Serine palmitoyltransferase 1): part of, IDA PMID:9405408; part of, ISS

serotonergic synapse (cellular component, GO:0099154)
- HTR1B: is active in, IDA (part of hypothalamus) PMID:10234032; is active in, EXP (part of hypothalamus) PMID:10234032; is active in, IMP (part of hypothalamus) PMID:10234032

site of DNA damage (cellular component, GO:0090734)
- PARP1: located in, ISS

site of double-strand break (cellular component, GO:0035861)
- RAD51: is active in, ISS
- XRCC4: is active in, ISS
- PARP1: is active in, ISS
- CYREN: is active in, ISS

small-subunit processome (cellular component, GO:0032040)
- RPS14: part of, ISS
- RPS13: part of, ISS

sperm flagellum (cellular component, GO:0036126)
- PRKACA: located in, ISS

spindle (cellular component, GO:0005819)
- ERCC2: located in, ISS
- Q6E6J8: located in, ISS

trans-Golgi network (cellular component, GO:0005802)
- FUT9: located in, ISS

trans-Golgi network membrane (cellular component, GO:0032588)
- FUT9: located in, ISS

transcription factor TFIID complex (cellular component, GO:0005669)
- TAF7: part of, ISS

transcription factor TFIIH holo complex (cellular component, GO:0005675)
- ERCC2: part of, ISS

vesicle coat (cellular component, GO:0030120)
- SCAP: part of, IMP PMID:15899885

'de novo' GDP-L-fucose biosynthetic process (biological process, GO:0042351)
- GMDS (GDP-mannose 4,6 dehydratase): involved in, ISS

3'-UTR-mediated mRNA stabilization (biological process, GO:0070935)
- Tardbp (TAR DNA-binding protein 43): involved in, IMP (has input UniProtKB:A0A8C2LII0) PMID:23103768

ATP generation from poly-ADP-D-ribose (biological process, GO:1990966)
- PARP1: involved in, ISS

B cell differentiation (biological process, GO:0030183)
- DNAJB9: involved in, ISS

B cell proliferation (biological process, GO:0042100)
- CTPS1: involved in, ISS
- PCYT1A: involved in, ISS

CDP-choline pathway (biological process, GO:0006657)
- PCYT1A: involved in, IDA PMID:8185307; involved in, ISS

CMP-N-acetylneuraminate transmembrane transport (biological process, GO:0015782)
- SLC35A1: involved in, ISS

COPII vesicle coat assembly (biological process, GO:0048208)
- SAR1B: involved in, ISS

COPII-coated vesicle cargo loading (biological process, GO:0090110)
- SCAP: involved in, IDA PMID:27068746; involved in, IDA PMID:15899885
- SAR1B: involved in, ISS

CTP biosynthetic process (biological process, GO:0006241)
- CTPS1: involved in, ISS

DNA ADP-ribosylation (biological process, GO:0030592)
- PARP1: involved in, ISS

DNA damage response (biological process, GO:0006974)
- RAD51: involved in, ISS
- TP53: involved in, ISS
- A5A422: involved in, ISS
- PARP1: involved in, ISS

DNA geometric change (biological process, GO:0032392)
- Hmgb3 (High mobility group protein B3): involved in, ISS

DNA recombination (biological process, GO:0006310)
- RAD51C: involved in, ISS

DNA repair (biological process, GO:0006281)
- RAD51C: involved in, ISS

DNA repair-dependent chromatin remodeling (biological process, GO:0140861)
- CTPS1: involved in, ISS

DNA replication initiation (biological process, GO:0006270)
- ORC4: involved in, ISS

DNA topological change (biological process, GO:0006265)
- TOP1: involved in, ISS
- TOP2A: involved in, ISS

ER to Golgi ceramide transport (biological process, GO:0035621)
- CERT1: involved in, IMP PMID:14685229

G protein-coupled acetylcholine receptor signaling pathway (biological process, GO:0007213)
- Chrm1 (Muscarinic acetylcholine receptor): involved in, ISS (occurs in pinealocyte)
- GNA11: involved in, ISS (occurs in pinealocyte)
- GNAQ: involved in, ISS (occurs in pinealocyte)

G protein-coupled opsin signaling pathway (biological process, GO:0016056)
- RHO: involved in, ISS

G1/S transition of mitotic cell cycle (biological process, GO:0000082)
- A5A422: involved in, ISS

GDP-mannose metabolic process (biological process, GO:0019673)
- GMDS: involved in, ISS

GMP catabolic process (biological process, GO:0046038)
- HPRT1: involved in, ISS

GPI anchor biosynthetic process (biological process, GO:0006506)
- Pgap2: involved in, ISS
- DPM2: involved in, ISS
- DPM3: involved in, IMP PMID:16280320

GPI anchor metabolic process (biological process, GO:0006505)
- PGAP3: involved in, IMP PMID:17314402

GPI anchor remodelling (biological process, GO:0120574)
- Pgap2: involved in, ISS
- MPPE1: involved in, IMP PMID:19837036

GPI anchored protein biosynthesis (biological process, GO:0180046)
- PIGU: involved in, IDA PMID:12802054

GTP biosynthetic process (biological process, GO:0006183)
- IMPDH2: involved in, ISS

GTP metabolic process (biological process, GO:0046039)
- GNAI3: involved in, ISS

Golgi organization (biological process, GO:0007030)
- TMED2: involved in, ISS

IMP metabolic process (biological process, GO:0046040)
- HPRT1: involved in, ISS

L-leucine import across plasma membrane (biological process, GO:1903801)
- O55221 (Amino acid transporter heavy chain SLC3A2): involved in, ISS

L-proline biosynthetic process (biological process, GO:0055129)
- Oat (Ornithine aminotransferase): involved in, IMP PMID:438294

L-serine catabolic process (biological process, GO:0006565)
- Shmt2 (Serine hydroxymethyltransferase): involved in, IGI with UniProtKB:P34897-1 PMID:19513116; involved in, IGI with UniProtKB:P34897-3 PMID:19513116

Lewis x epitope biosynthetic process (biological process, GO:0106402)
- FUT9: involved in, ISS

N-acetylneuraminate biosynthetic process (biological process, GO:0046380)
- GNE: involved in, IMP PMID:14561743

N-glycan processing (biological process, GO:0006491)
- FUT9: involved in, ISS

N-terminal protein amino acid acetylation (biological process, GO:0006474)
- Aanat: involved in, ISS

NADP+ metabolic process (biological process, GO:0006739)
- G6PD: involved in, ISS

Notch signaling involved in heart development (biological process, GO:0061314)
- NOTCH1: involved in, ISS

Notch signaling pathway (biological process, GO:0007219)
- GMDS: involved in, ISS

SNARE complex disassembly (biological process, GO:0035494)
- NSF: involved in, IDA (has input synaptobrevin 2-SNAP-25-syntaxin-1a complex) PMID:23836889; involved in, IMP PMID:9671503

SREBP signaling pathway (biological process, GO:0032933)
- SCAP: involved in, IDA PMID:27068746; involved in, ISS PMID:11726962
- SREBF2: involved in, ISS
- SREBF1: involved in, ISS

Schwann cell differentiation (biological process, GO:0014037)
- EGR2: involved in, ISS

T cell differentiation (biological process, GO:0030217)
- GPHR: involved in, ISS

T cell differentiation in thymus (biological process, GO:0033077)
- Fadd: involved in, ISS

T cell homeostasis (biological process, GO:0043029)
- Fadd: involved in, ISS

T cell proliferation (biological process, GO:0042098)
- CTPS1: involved in, ISS

UDP-N-acetylglucosamine transmembrane transport (biological process, GO:1990569)
- slc35a3 (UDP-N-acetylglucosamine transporter): involved in, ISS

absorption of visible light (biological process, GO:0016038)
- RHO: involved in, ISS

actin crosslink formation (biological process, GO:0051764)
- BAIAP2: involved in, ISS

actin filament bundle assembly (biological process, GO:0051017)
- BAIAP2: involved in, ISS

activation of innate immune response (biological process, GO:0002218)
- HSP90AA1: involved in, ISS

activation of protein kinase B activity (biological process, GO:0032148)
- PPIA: involved in, ISS

adenylate cyclase-activating G protein-coupled receptor signaling pathway (biological process, GO:0007189)
- GNAS: involved in, ISS

adenylate cyclase-activating adrenergic receptor signaling pathway (biological process, GO:0071880)
- GNAS: involved in, ISS

adenylate cyclase-inhibiting G protein-coupled receptor signaling pathway (biological process, GO:0007193)
- GNAI3: involved in, ISS

adenylate cyclase-inhibiting serotonin receptor signaling pathway (biological process, GO:0007198)
- HTR1B: involved in, ISS

amylin receptor signaling pathway (biological process, GO:0097647)
- IAPP: involved in, ISS

antibiotic metabolic process (biological process, GO:0016999)
- Dpep1: involved in, ISS

aorta development (biological process, GO:0035904)
- EFEMP2: involved in, ISS

aorta smooth muscle tissue morphogenesis (biological process, GO:0060414)
- EFEMP2: involved in, ISS

apoptotic cell clearance (biological process, GO:0043277)
- HMGB1: involved in, ISS

apoptotic process (biological process, GO:0006915)
- ERCC2: involved in, ISS
- B2CMK5: involved in, ISS
- Fadd: involved in, ISS
- PPIA: involved in, ISS
- DDIT3: involved in, ISS

arginyl-tRNA aminoacylation (biological process, GO:0006420)
- RARS1: involved in, ISS

attachment of GPI anchor to protein (biological process, GO:0016255)
- PIGU: involved in, ISS

attachment of mitotic spindle microtubules to kinetochore (biological process, GO:0051315)
- KIF2C: involved in, ISS

autophagosome maturation (biological process, GO:0097352)
- LAMP2: involved in, ISS

bile acid biosynthetic process (biological process, GO:0006699)
- CYP7A1: involved in, ISS

bile acid metabolic process (biological process, GO:0008206)
- NPC1: involved in, ISS

bile acid secretion (biological process, GO:0032782)
- ABCB4: involved in, ISS

binding of sperm to zona pellucida (biological process, GO:0007339)
- TEX101: involved in, ISS

blood vessel maturation (biological process, GO:0001955)
- DDIT3: involved in, ISS

bone maturation (biological process, GO:0070977)
- MBTPS2: involved in, ISS

bone mineralization (biological process, GO:0030282)
- Clec3b: involved in, ISS

brown fat cell differentiation (biological process, GO:0050873)
- PPARG: involved in, ISS

calcium import into the mitochondrion (biological process, GO:0036444)
- HSPA9: involved in, ISS

cardiolipin biosynthetic process (biological process, GO:0032049)
- PGS1: involved in, IMP PMID:9880566

cell adhesion molecule production (biological process, GO:0060352)
- PPIA: involved in, ISS

cell division (biological process, GO:0051301)
- GNAI3: involved in, ISS

cell-cell adhesion (biological process, GO:0098609)
- CDH2: involved in, ISS

cell-cell adhesion mediated by cadherin (biological process, GO:0044331)
- CDH2: involved in, ISS

cell-cell junction organization (biological process, GO:0045216)
- Tgfb3: involved in, ISS

cellular detoxification of aldehyde (biological process, GO:0110095)
- AKR1A1: involved in, ISS

cellular detoxification of nitrogen compound (biological process, GO:0070458)
- TST (Thiosulfate sulfurtransferase): involved in, ISS (has input hydrogen cyanide)

cellular response to UV (biological process, GO:0034644)
- ERCC4: involved in, ISS

cellular response to UV-B (biological process, GO:0071493)
- LOC100774651: involved in, ISS

cellular response to acidic pH (biological process, GO:0071468)
- SLC9A1: involved in, ISS

cellular response to alkaloid (biological process, GO:0071312)
- HTR1B: involved in, ISS

cellular response to antibiotic (biological process, GO:0071236)
- LOC100774651: involved in, ISS

cellular response to bile acid (biological process, GO:1903413)
- ABCB4: involved in, ISS

cellular response to cAMP (biological process, GO:0071320)
- Aanat: involved in, ISS

cellular response to camptothecin (biological process, GO:0072757)
- RAD51: involved in, ISS

cellular response to cholesterol (biological process, GO:0071397)
- CYP7A1: involved in, ISS

cellular response to diacyl bacterial lipopeptide (biological process, GO:0071726)
- TLR2: involved in, ISS

cellular response to epidermal growth factor stimulus (biological process, GO:0071364)
- EEF1A1: involved in, ISS

cellular response to glucose stimulus (biological process, GO:0071333)
- CYP7A1: involved in, ISS

cellular response to heat (biological process, GO:0034605)
- HSPH1: involved in, IDA PMID:9395504
- PRKACA: involved in, ISS

cellular response to insulin stimulus (biological process, GO:0032869)
- EPRS1: involved in, ISS
- PPARG: involved in, ISS

cellular response to ionizing radiation (biological process, GO:0071479)
- RAD51: involved in, ISS

cellular response to lipopolysaccharide (biological process, GO:0071222)
- LY96: involved in, ISS
- VIM: involved in, ISS

cellular response to muramyl dipeptide (biological process, GO:0071225)
- VIM: involved in, ISS

cellular response to oxidative stress (biological process, GO:0034599)
- PPIA: involved in, ISS

cellular response to starvation (biological process, GO:0009267)
- LAMP2: involved in, ISS

cellular response to sterol (biological process, GO:0036315)
- SCAP: involved in, IMP PMID:12202038

cellular response to triacyl bacterial lipopeptide (biological process, GO:0071727)
- TLR2: involved in, ISS

cellular response to virus (biological process, GO:0098586)
- HSP90AA1: involved in, ISS

cellular response to xenobiotic stimulus (biological process, GO:0071466)
- HTR1B: involved in, ISS

cellular response to zinc ion (biological process, GO:0071294)
- MT2: involved in, ISS
- MT1: involved in, ISS

cellular senescence (biological process, GO:0090398)
- TP53: involved in, ISS

chaperone-mediated autophagy (biological process, GO:0061684)
- LAMP2: involved in, ISS

cholesterol catabolic process (biological process, GO:0006707)
- CYP7A1: involved in, ISS

cholesterol homeostasis (biological process, GO:0042632)
- CYP7A1: involved in, ISS
- SOAT1: involved in, ISS
- GPHR: involved in, ISS
- NPC1: involved in, ISS

cholesterol metabolic process (biological process, GO:0008203)
- SOAT1: involved in, ISS
- SCAP: involved in, IDA PMID:27068746

cholesterol transport (biological process, GO:0030301)
- CETP: involved in, IDA PMID:24293641

chondroitin sulfate proteoglycan biosynthetic process (biological process, GO:0050650)
- B3GAT3: involved in, ISS

chromatin remodeling (biological process, GO:0006338)
- TOP1: involved in, ISS

chromosome segregation (biological process, GO:0007059)
- ERCC2: involved in, ISS

cilium assembly (biological process, GO:0060271)
- NOTCH1: involved in, ISS

circadian behavior (biological process, GO:0048512)
- TP53: involved in, ISS

circadian regulation of gene expression (biological process, GO:0032922)
- TOP1: involved in, ISS

circadian rhythm (biological process, GO:0007623)
- Aanat: involved in, ISS
- IMPDH2: involved in, ISS

clathrin coat disassembly (biological process, GO:0072318)
- HSPA8: involved in, IDA PMID:8524399

cytoplasmic microtubule organization (biological process, GO:0031122)
- Cript: involved in, ISS

cytoplasmic stress granule assembly (biological process, GO:0034063)
- CIRBP: involved in, ISS

cytoplasmic translation (biological process, GO:0002181)
- SARS1: involved in, ISS

decidualization (biological process, GO:0046697)
- PARP1: involved in, ISS

dentate gyrus development (biological process, GO:0021542)
- FXR1: involved in, ISS

dermatan sulfate proteoglycan biosynthetic process (biological process, GO:0050651)
- B3GAT3: involved in, ISS

detection of hypoxia (biological process, GO:0070483)
- Tgfb3: involved in, ISS

detection of lipopolysaccharide (biological process, GO:0032497)
- TLR4: involved in, ISS
- LY96: involved in, ISS

diacylglycerol metabolic process (biological process, GO:0046339)
- PGS1: involved in, IDA PMID:11171073; involved in, IDA PMID:9880566

diadenosine tetraphosphate biosynthetic process (biological process, GO:0015966)
- KARS1: involved in, ISS

digestion (biological process, GO:0007586)
- DAO: involved in, ISS

dolichol phosphate mannose biosynthetic process (biological process, GO:0180047)
- DPM1: involved in, ISS

dolichol-linked oligosaccharide biosynthetic process (biological process, GO:0006488)
- DPAGT1: involved in, ISS; involved in, IMP PMID:9162053
